# exon-exon junction complex

Organism: Macaca mulatta
Source: Gene Ontology annotations
Aspect: cellular component
Evidence codes: IBA biological aspect of ancestor; IEA electronic annotation

A multi-subunit complex deposited by the spliceosome upstream of messenger RNA exon-exon junctions. The exon-exon junction complex provides a binding platform for factors involved in mRNA export and nonsense-mediated mRNA decay.

Genes annotated directly (5):
- UPF2 (UPF2 regulator of nonsense mediated mRNA decay): part of, IEA; IBA
- RBM8A (RNA binding motif protein 8A): part of, IBA; IEA
- PYM1 (PYM homolog 1, exon junction complex associated factor): part of, IEA; IBA
- CASC3 (CASC3 exon junction complex subunit): part of, IEA; IBA
- ACIN1 (apoptotic chromatin condensation inducer 1): colocalizes with, IBA

Genes annotated directly: part of, IEA (8):
- UPF3A (UPF3A regulator of nonsense mediated mRNA decay)
- UPF1 (UPF1 RNA helicase and ATPase)
- EIF4A3 (eukaryotic translation initiation factor 4A3)
- MAGOH (mago homolog, exon junction complex subunit)
- BCLAF1 (BCL2 associated transcription factor 1)
- UPF3B (UPF3B regulator of nonsense mediated mRNA decay)
- MAGOHB (mago homolog B, exon junction complex subunit)
- CCDC9 (coiled-coil domain containing 9)

Genes annotated directly: colocalizes with, IEA (5):
TDRD3, THRAP3, SMG6, PNN, SAP18

Identifier: GO:0035145
Synonyms: EJC; exon junction complex
Parent terms: is a nuclear protein-containing complex
Child terms with annotated genes: exon-exon junction subcomplex mago-y14 (3)
